PMC3046820-supp Db10-1270 DB101270SupplementaryData2.xls-Table 12S Muscle And Adipose-Table-12S Genes Differetialy Expressed IR IS In Both Adipose And Muscle Of All Individuals INSR
Homo sapiens, Enrichr library Rummagene kinases

Study: PMC3046820
Set type: gene sets mined from supplementary tables of open-access papers
Resource: https://rummagene.com/

Genes (67):
GTF2I, NUP43, CYP4V2, NUDT4, RTN3, H2AC21, S100A4, GNG7, RNPEP, TNRC6C, PLEKHA7, TFDP1, PTTG1IP, RAB21, KCTD2, S100A6, PAICS, VCP, LIMD1, CDKAL1, MAPRE2, SMG1, GOLM2, BCL2A1, SLC25A40,
ATF5, ARCN1, TFDP3, CEBPB, H2AC25, STXBP1, EPM2A, JOSD1, EIF4B, KIF1B, KCTD1, NF2, NCBP3, H2AC8, STEAP4, PPFIBP1, AGTR1, SERP1, MAPK14, VEGFA, CTCF, MLLT10, NEK7, TREX1, DDX42,
AKR1B15, SERPINA5, STX16, KLF15, CAPRIN1, ACAD10, AKR1B10, MRPS30, FADS1, KIAA1958, BCCIP, PER3, INPP5A, EPAS1, H2AC4, TIGAR, DHH
